microRNA set: gastrulation with mouth forming second (GO:0001702)
Species: Homo sapiens
Database: miEAA, GO Annotations indirect mature

microRNAs (66):
- hsa-miR-10a-5p
- hsa-miR-10b-5p
- hsa-miR-1206
- hsa-miR-1228-3p
- hsa-miR-1285-3p
- hsa-miR-141-3p
- hsa-miR-149-5p
- hsa-miR-155-5p
- hsa-miR-15a-5p
- hsa-miR-16-5p
- hsa-miR-196a-3p
- hsa-miR-200a-3p
- hsa-miR-221-5p
- hsa-miR-23a-3p
- hsa-miR-24-3p
- hsa-miR-25-3p
- hsa-miR-26b-5p
- hsa-miR-302c-5p
- hsa-miR-30a-5p
- hsa-miR-3120-5p
- hsa-miR-3187-5p
- hsa-miR-32-5p
- hsa-miR-335-5p
- hsa-miR-339-5p
- hsa-miR-342-3p
- hsa-miR-363-3p
- hsa-miR-3664-5p
- hsa-miR-367-3p
- hsa-miR-3672
- hsa-miR-375-3p
- hsa-miR-4284
- hsa-miR-4421
- hsa-miR-4522
- hsa-miR-4640-5p
- hsa-miR-4709-5p
- hsa-miR-4717-3p
- hsa-miR-4726-5p
- hsa-miR-4755-3p
- hsa-miR-4793-3p
- hsa-miR-500a-3p
- hsa-miR-508-5p
- hsa-miR-5189-5p
- hsa-miR-552-5p
- hsa-miR-5699-3p
- hsa-miR-612
- hsa-miR-6508-3p
- hsa-miR-6510-3p
- hsa-miR-6512-3p
- hsa-miR-661
- hsa-miR-6720-5p
- hsa-miR-6732-3p
- hsa-miR-6821-5p
- hsa-miR-6849-3p
- hsa-miR-6860
- hsa-miR-6864-3p
- hsa-miR-6888-3p
- hsa-miR-766-3p
- hsa-miR-767-5p
- hsa-miR-7703
- hsa-miR-7977
- hsa-miR-8073
- hsa-miR-873-3p
- hsa-miR-9-5p
- hsa-miR-92a-3p
- hsa-miR-92b-3p
- hsa-miR-939-3p
